positive regulation of protein kinase activity
Gallus gallus, Gene Ontology annotations

Any process that activates or increases the frequency, rate or extent of protein kinase activity.

Identifier: GO:0045860
Synonyms: up regulation of protein kinase activity; up-regulation of protein kinase activity; upregulation of protein kinase activity
Parent terms: is a positive regulation of protein phosphorylation; is a positive regulation of kinase activity; is a regulation of protein kinase activity
Child terms with annotated genes: activation of protein kinase activity (4); positive regulation of protein tyrosine kinase activity (2); positive regulation of protein serine/threonine kinase activity (2)
Aspect: biological process
Evidence codes: ISS sequence or structural similarity

Genes annotated directly (1):
- CDC42 (cell division cycle 42): involved in, ISS

Further genes annotated to more specific terms (8):
FZD4, JAK2, PTK2, SDC4, STK11, STRADA, TENM1, TGFB2
